Organism: Homo sapiens
Source: Enrichr library Enrichr Users Contributed Lists 2020
Set type: gene lists contributed by users
Resource: https://maayanlab.cloud/Enrichr

Genes (145):
- ACAD11 (acyl-CoA dehydrogenase family member 11)
- ACOT13 (acyl-CoA thioesterase 13)
- ADAM17 (ADAM metallopeptidase domain 17)
- ALKBH2 (alkB homolog 2, alpha-ketoglutarate dependent dioxygenase)
- ANGPTL2 (angiopoietin like 2)
- APEX2 (apurinic/apyrimidinic endodeoxyribonuclease 2)
- APOBR (apolipoprotein B receptor)
- ARMCX3 (armadillo repeat containing X-linked 3)
- ASB3 (ankyrin repeat and SOCS box containing 3)
- ATF2 (activating transcription factor 2)
- ATP6AP2 (ATPase H+ transporting accessory protein 2)
- BCL2L1 (BCL2 like 1)
- BCOR (BCL6 corepressor)
- BRI3 (brain protein I3)
- BTD (biotinidase)
- CALM1 (calmodulin 1)
- CCDC69 (coiled-coil domain containing 69)
- CD200 (CD200 molecule)
- CDC20 (cell division cycle 20)
- CELF1 (CUGBP Elav-like family member 1)
- CHID1 (chitinase domain containing 1)
- CRABP2 (cellular retinoic acid binding protein 2)
- CSRP2 (cysteine and glycine rich protein 2)
- DDX5 (DEAD-box helicase 5)
- DEDD (death effector domain containing)
- DGAT1 (diacylglycerol O-acyltransferase 1)
- DLG2 (discs large MAGUK scaffold protein 2)
- DLG3 (discs large MAGUK scaffold protein 3)
- DTYMK (deoxythymidylate kinase)
- DUS2 (dihydrouridine synthase 2)
- DUSP4 (dual specificity phosphatase 4)
- EARS2 (glutamyl-tRNA synthetase 2, mitochondrial)
- EMC1 (ER membrane protein complex subunit 1)
- EMC8 (ER membrane protein complex subunit 8)
- ERGIC3 (ERGIC and golgi 3)
- FYCO1 (FYVE and coiled-coil domain autophagy adaptor 1)
- GNPTAB (N-acetylglucosamine-1-phosphate transferase subunits alpha and beta)
- GORASP2 (golgi reassembly stacking protein 2)
- GPATCH1 (G-patch domain containing 1)
- GPR75-ASB3 (GPR75-ASB3 readthrough)
- GTF2E1 (general transcription factor IIE subunit 1)
- HACL2 (2-hydroxyacyl-CoA lyase 2)
- HMGN5 (high mobility group nucleosome binding domain 5)
- HNRNPA2B1 (heterogeneous nuclear ribonucleoprotein A2/B1)
- HNRNPAB (heterogeneous nuclear ribonucleoprotein A/B)
- HSPA1L (heat shock protein family A (Hsp70) member 1 like)
- HSPA4L (heat shock protein family A (Hsp70) member 4 like)
- HSPA5 (heat shock protein family A (Hsp70) member 5)
- IFRD1 (interferon related developmental regulator 1)
- IFT25 (intraflagellar transport 25)
- IFT38 (intraflagellar transport 38)
- IGFBP7 (insulin like growth factor binding protein 7)
- ITGA3 (integrin subunit alpha 3)
- JADE2 (jade family PHD finger 2)
- L3MBTL3 (L3MBTL histone methyl-lysine binding protein 3)
- LAD1 (ladinin 1)
- LCLAT1 (lysocardiolipin acyltransferase 1)
- LMAN1 (lectin, mannose binding 1)
- LMNA (lamin A/C)
- LTV1 (LTV1 ribosome biogenesis factor)
- LUC7L (LUC7 like)
- MAOA (monoamine oxidase A)
- MED13 (mediator complex subunit 13)
- MFSD6 (major facilitator superfamily domain containing 6)
- MPG (N-methylpurine DNA glycosylase)
- MRPL1 (mitochondrial ribosomal protein L1)
- MRPL13 (mitochondrial ribosomal protein L13)
- MRPL23 (mitochondrial ribosomal protein L23)
- MRPL24 (mitochondrial ribosomal protein L24)
- MRPL9 (mitochondrial ribosomal protein L9)
- MRPS31 (mitochondrial ribosomal protein S31)
- MRPS34 (mitochondrial ribosomal protein S34)
- MTG1 (mitochondrial ribosome associated GTPase 1)
- MTTP (microsomal triglyceride transfer protein)
- MYH10 (myosin heavy chain 10)
- NAT9 (N-acetyltransferase 9)
- NFAT5 (nuclear factor of activated T cells 5)
- NFKB2 (nuclear factor kappa B subunit 2)
- NSRP1 (nuclear speckle splicing regulatory protein 1)
- NUCKS1 (nuclear casein kinase and cyclin dependent kinase substrate 1)
- OARD1 (O-acyl-ADP-ribose deacylase 1)
- OSBPL3 (oxysterol binding protein like 3)
- P3H1 (prolyl 3-hydroxylase 1)
- PAFAH1B1 (platelet activating factor acetylhydrolase 1b regulatory subunit 1)
- PDCD1 (programmed cell death 1)
- PGRMC2 (progesterone receptor membrane component 2)
- PGS1 (phosphatidylglycerophosphate synthase 1)
- PHLDB1 (pleckstrin homology like domain family B member 1)
- PLEK (pleckstrin)
- PLGRKT (plasminogen receptor with a C-terminal lysine)
- PLXDC2 (plexin domain containing 2)
- PNKD (PNKD metallo-beta-lactamase domain containing)
- PNO1 (partner of NOB1 homolog)
- POLG (DNA polymerase gamma, catalytic subunit)
- POM121 (POM121 transmembrane nucleoporin)
- POM121B (POM121 transmembrane nucleoporin B (pseudogene))
- POM121C (POM121 transmembrane nucleoporin C)
- PPOX (protoporphyrinogen oxidase)
- PSD4 (pleckstrin and Sec7 domain containing 4)
- PTGR1 (prostaglandin reductase 1)
- PTGR2 (prostaglandin reductase 2)
- PTMS (parathymosin)
- PYCR2 (pyrroline-5-carboxylate reductase 2)
- R3HDM4 (R3H domain containing 4)
- RARG (retinoic acid receptor gamma)
- RDH12 (retinol dehydrogenase 12)
- RETSAT (retinol saturase)
- RIOK2 (RIO kinase 2)
- RNF14 (ring finger protein 14)
- RNF170 (ring finger protein 170)
- RNF214 (ring finger protein 214)
- RRP7A (ribosomal RNA processing 7 homolog A)
- RRP7BP (ribosomal RNA processing 7 homolog B, pseudogene)
- SALL2 (spalt like transcription factor 2)
- SAMSN1 (SAM domain, SH3 domain and nuclear localization signals 1)
- SIGIRR (single Ig and TIR domain containing)
- SLC29A1 (solute carrier family 29 member 1 (Augustine blood group))
- SMN1 (survival of motor neuron 1, telomeric)
- SMN2 (survival of motor neuron 2, centromeric)
- SPTY2D1 (SPT2 chromatin protein domain containing 1)
- TACO1 (translational activator of cytochrome c oxidase I)
- TATDN1 (TatD DNase domain containing 1)
- TGFB1 (transforming growth factor beta 1)
- THNSL1 (threonine synthase like 1)
- THNSL2 (threonine synthase like 2)
- TIMM13 (translocase of inner mitochondrial membrane 13)
- TIMMDC1 (translocase of inner mitochondrial membrane domain containing 1)
- TJP2 (tight junction protein 2)
- TNFRSF4 (TNF receptor superfamily member 4)
- TNFRSF9 (TNF receptor superfamily member 9)
- TNFSF11 (TNF superfamily member 11)
- TP53BP1 (tumor protein p53 binding protein 1)
- TPMT (thiopurine S-methyltransferase)
- TRANK1 (tetratricopeptide repeat and ankyrin repeat containing 1)
- TRMT10C (tRNA methyltransferase 10C, mitochondrial RNase P subunit)
- TSFM (Ts translation elongation factor, mitochondrial)
- UAP1 (UDP-N-acetylglucosamine pyrophosphorylase 1)
- UBP1 (upstream binding protein 1)
- UGGT1 (UDP-glucose glycoprotein glucosyltransferase 1)
- UROD (uroporphyrinogen decarboxylase)
- VAMP2 (vesicle associated membrane protein 2)
- YIPF1 (Yip1 domain family member 1)
- ZER1 (zyg-11 related cell cycle regulator)
- ZNF318 (zinc finger protein 318)
- ZNF622 (zinc finger protein 622)

Gene set: Proteomics of Treg CD4 mouse
